SG_ybfQ iModulon
Escherichia coli K-12 MG1655, iModulonDB, dataset precise815

Category: Unknown
Method: independent component analysis of an RNA expression compendium
Expression variance explained: 0.05%

Member genes:
- ybfB (b0702): uncharacterized protein YbfB
- ybfC (b0704): uncharacterized protein YbfC
- ybfQ (b4514): inactive transposase YbfQ [Replication, recombination and repair]
- rhaM (b3901): L-rhamnose mutarotase [Carbohydrate transport and metabolism]
